Organism: Homo sapiens
Source: Harmonizome dataset GO Biological Process Annotations 2015
Set type: biological process

Genes (34):
PRKAA2, IGF1, PRKAG1, FBP1, INSR, P2RX7, GSK3A, HIF1A, PPARGC1A, OGT, MLXIPL, PGAM1, GCK, ENTPD5, HTR2A, PPP1R3D, PHKG2, IER3, PRKAA1, ADRA1B, ARNT, DDIT4, PPP1CB, HDAC4, GAPDHS,
PPP1CA, ECD, INS, GPD1, STAT3, PPP1R3B, PRKAG2, NCOR1, PPARA

Gene set: regulation of cellular carbohydrate catabolic process
Any process that modulates the frequency, rate, or extent of the chemical reactions and pathways resulting in the breakdown of carbohydrates, carried out by individual cells. (Gene Ontology, GO_0043471)
Link: http://amigo.geneontology.org/amigo/term/GO:0043471
